microRNA set: glycerolipid metabolic process (GO:0046486)
Species: Mus musculus
Database: miEAA, GO Annotations indirect mature

microRNAs (9):
mmu-miR-103-3p mmu-miR-1903 mmu-miR-3097-5p mmu-miR-409-5p mmu-miR-466d-5p mmu-miR-466i-5p mmu-miR-466k mmu-miR-466l-5p mmu-miR-5123
